Organism: Homo sapiens
Source: DisGeNET, all sources
Class: Neoplastic Process

Score 0.3 or more (7):
TSC2 HMGA2 ESR1 SMAD3 SFRP1 WNT5B INHBA

Score 0.1 to 0.3 (53):
- FH (fumarate hydratase)
- TP53 (tumor protein p53)
- TNRC6B (trinucleotide repeat containing adaptor 6B)
- BET1L (Bet1 golgi vesicular membrane trafficking protein like)
- CCDC57 (coiled-coil domain containing 57)
- ATM (ATM serine/threonine kinase)
- CD6 (CD6 molecule)
- CDC42 (cell division cycle 42)
- CTNNB1 (catenin beta 1)
- CYP19A1 (cytochrome P450 family 19 subfamily A member 1)
- FOXO1 (forkhead box O1)
- HK3 (hexokinase 3)
- IGF1 (insulin like growth factor 1)
- IGF2 (insulin like growth factor 2)
- ITPR1 (inositol 1,4,5-trisphosphate receptor type 1)
- MSH3 (mutS homolog 3)
- PGR (progesterone receptor)
- PTPRR (protein tyrosine phosphatase receptor type R)
- TGFB3 (transforming growth factor beta 3)
- TNFSF13 (TNF superfamily member 13)
- BABAM2 (BRISC and BRCA1 A complex member 2)
- GREB1 (growth regulating estrogen receptor binding 1)
- MED12 (mediator complex subunit 12)
- PDLIM5 (PDZ and LIM domain 5)
- KANK1 (KN motif and ankyrin repeat domains 1)
- SYNE1 (spectrin repeat containing nuclear envelope protein 1)
- SIRT3 (sirtuin 3)
- ZNF346 (zinc finger protein 346)
- DNM3 (dynamin 3)
- SULT1B1 (sulfotransferase family 1B member 1)
- WNT4 (Wnt family member 4)
- COG6 (component of oligomeric golgi complex 6)
- NLGN2 (neuroligin 2)
- MRTFA (myocardin related transcription factor A)
- SLAIN2 (SLAIN family member 2)
- RIC8A (RIC8 guanine nucleotide exchange factor A)
- CSMD1 (CUB and Sushi multiple domains 1)
- CDC73 (cell division cycle 73)
- STN1 (STN1 subunit of CST complex)
- MCM8 (minichromosome maintenance 8 homologous recombination repair factor)
- ACTRT3 (actin related protein T3)
- LNX1 (ligand of numb-protein X 1)
- SLC7A3 (solute carrier family 7 member 3)
- SLC66A3 (solute carrier family 66 member 3)
- POGLUT3 (protein O-glucosyltransferase 3)
- DNAH2 (dynein axonemal heavy chain 2)
- NEK10 (NIMA related kinase 10)
- NIPAL1 (NIPA like domain containing 1)
- SCFD2 (sec1 family domain containing 2)
- C11orf65 (chromosome 11 open reading frame 65)
- TNFSF12-TNFSF13 (TNFSF12-TNFSF13 readthrough)
- LINC00598 (long independently transcribed non-coding RNA 598)
- MIR3681HG (MIR3681 host gene)

Score below 0.1, mostly text-mined (509):
COMT, KIT, AR, FN1, BCL2, VCAN, EGF, ESR2, VEGFA, ACTB, CDKN2A, CYP17A1, DES, TNF, MMRN1, AKT1, CUX1, CYP1A1, CYP1B1, FGF2, TGFB1, KAT6B, CYP2B6, EDN1, GPER1,
GSTM1, HOXA10, IFI27, CXCL8, MDM2, PDGFRB, PRL, RAD51B, KANSL1, ALDH1A1, ALK, BAX, CCND1, CD34, DNMT1, DPT, EGFR, EGR1, EPO, HMGA1, CCN1, KRAS, PCNA, PLAG1, PSMD9,
PTGS2, XRCC1, ZNRD2, DCTN6, SMUG1, TMED7, HPSE2, TICAM2, MIR197, MIR200C, MIR29C, TMED7-TICAM2, H3P23, AKT2, ANGPT2, BCR, CALD1, CASP3, CAV1, CDH1, CDK2, CDK8, CDKN1A, COL1A1, COL4A5,
COL4A6, CCN2, ACE, DNMT3A, ATN1, EDNRB, EWSR1, EZH2, FASN, FMOD, MTOR, MSTN, GJA1, GNRH1, GNRHR, PRLHR, HIF1A, HSD17B1, HSD17B2, HTC2, IGFBP2, IGFBP3, IL1B, IL2, IL4,
INSR, ITGAV, LEP, LGALS3, SMAD2, SMAD4, SMAD7, MCL1, MMP2, MYLK, NOS3, SERPINE1, PBX3, PIK3CA, PIK3CB, PIK3CD, PIK3CG, PPARG, MAPK3, PTCH1, PTEN, RELA, SHBG, SLPI, SMN1,
SMN2, SRF, TXN, XRCC3, KLF11, IL18R1, SQSTM1, PTTG1, PPIG, DLEC1, MED13, EBI3, TSHZ1, ATG7, SPIN1, CD274, RTN4, MUC16, MIR21, CD24, H3P10, ACR, ACP1, ACTG1, ACVRL1,
PLIN2, AGRP, AGTR1, AGTR2, AHR, AKR1B1, AMH, AMHR2, APEX1, FAS, ARNT, ASIP, ATF3, BAK1, BCL6, BMP2, BMP8B, DST, BRCA1, BSG, VPS51, CA2, CASP1, CCNC, CCND2,
CCNG1, CD38, CD44, CEBPA, CEBPB, CKS2, COL3A1, COL4A2, COX6C, CPN1, CPN2, CR2, CSF2, CTSL, CYP24A1, DAP, DAPK1, DAXX, DBI, DFFA, DFFB, TIMM8A, DHCR7, DHCR24, SARDH,
DRD1, DRD2, TSC22D3, ECM1, EDNRA, EFNA4, EGR2, ENG, ENO1, EPHB2, ERCC2, F3, PTK2B, FBN1, EFEMP1, FGFR1, FGFR4, FGR, FKBP5, FOXO3, FZD2, GAPDH, GH1, GHR, GJB2,
GLB1, GLI1, GNRH2, GPR17, GRIA2, NR3C1, GRM2, GSTT1, GTF2H1, NRG1, HMGB1, HMGN2, HMGCR, HOXA11, HOXA13, HPGD, HPV18I2, HRAS, HSPA1A, HSPA1B, TNC, IFNA1, IFNA13, IGFBP1, IGFBP5,
IGFBP7, IKBKB, IL1RN, CXCR1, IL18, ITGA2, ITGA2B, ITGA5, ITGB1, KRT19, LAMB1, CYP4F3, LTBP1, LTBP2, MAP2, MECP2, MEN1, MEST, MKI67, MME, MMP1, MMP14, MPO, MSH2, MT-CO2,
NEUROG1, NGF, NPPA, NTS, NTSR1, OGG1, ORC5, OXTR, PEBP1, PAEP, PCOLCE, PCP4, PDGFRA, PER1, PGAM1, PLA2G1B, PLP1, PLXNA2, PON1, POU5F1, PPP4C, MAPK1, PRLR, PROS1, PSMB9,
PTH, PTHLH, RAD51, PLAAT4, RBP1, REST, TRIM27, RGS7, RXRA, S100A4, SALL1, SATB1, CCL2, CXCL12, SDHB, SFRP4, SLC2A1, SLC2A4, SLC3A2, SMTN, SLC5A3, SMARCB1, SNRPN, SORD, SOX2,
SPINT1, SPP1, SRC, SST, STK11, SYP, TAC1, TACR2, TAC3, TACR1, TACR3, TFAP2C, NR2F2, THBS1, THBS2, TIMP2, SEC62, TLR3, TP53BP1, CRISP2, TSC1, VDR, VIM, LAT2, WNT7A,
XIST, XPC, XRCC2, XRCC4, YWHAG, NR4A3, SLC7A5, MLRL, TKTL1, FZD4, RECK, IFITM1, TP63, NCOA1, BECN1, TRADD, TNFSF10, TNFSF9, CCN5, SNURF, ARTN, EBAG9, KLF4, ADIPOQ, TSIX,
CHST3, ATG5, ADAMTS4, CXCL14, NCOR1, NCOR2, WSCD2, DEPDC5, MVP, AKT3, HDAC6, PDCD6, GJC1, EDIL3, RAD50, BET1, COG5, FST, NCOA2, POSTN, SPINT2, KHDRBS1, EBP, NFAT5, NES,
WASF3, FERMT2, SDS, SLC27A4, AKAP13, CDK19, RFTN1, SATB2, SLC7A8, LPAR3, NUP62, TES, PTPN22, SNORD56, LAT, FOXP1, AGO2, PDCD4, HPGDS, PCDH11X, SGSM3, SLC27A6, DCTN4, HSD17B7, UGT1A8,
WIPI1, ANO1, PACC1, MEG3, ATF7IP, EDEM2, ADCY10, HDAC8, CCNB1IP1, RXFP1, LGR6, TSPYL2, GGCT, FSD1, SNIP1, NANOG, TET1, PPP1R2C, PDCD1LG2, FERMT3, FSD1L, ADGRV1, NLRC5, SPZ1, ATAD1,
LINC00473, MYOCD, NACC1, MED8, AZIN2, MBD6, GNRHR2, MRGPRX3, MRGPRX4, CYCSP25, RXFP2, OSCP1, GPR151, MAGEC3, DNAJB7, OXER1, ADAMTS15, FAM9A, PLD5, TET3, PRSS55, TBATA, GPRC6A, TAC4, MRGPRX1,
IL4I1, HCAR2, GADL1, LHFPL3, SLC27A1, TBPL2, CASC15, SERTM2, MIRLET7C, MIR150, MIR15B, MIR182, MIR221, MIR29A, MIR29B1, MIR29B2, MIR7-1, MIR7-2, MIR7-3, MIR93, VN1R17P, GPR166P, MIR363, MIR146B, POTEM,
POU5F1P3, POU5F1P4, POTEF, HOTAIR, TRG-GCC5-1, RNA5SP202, PGR-AS1, MTCO2P12, LOC110806263

Disease: Uterine Fibroids
UMLS: C0042133
